# 246 min post first-cleavage Ce

Organism: Caenorhabditis elegans
Source: WormBase development annotations

The time period encompassing the 246th minute post first cleavage at 20 Centigrade with respect to Sulston's lineage tree.

Genes expressed at this stage: WBPaper00040986 (84):
lin-26, alr-1, sma-9, ceh-21, R144.3, pha-4, pbrm-1, nhr-49, lin-39, mir-57, nhr-171, tbx-8, rbm-26, madf-10, dpl-1, dpy-31, hlh-1, tbx-35, ceh-36, C25D7.10, nfyb-1, nhr-2, sdz-38, lin-32, ceh-32,
lsy-27, cep-1, nhr-25, hnd-1, saeg-2, pal-1, B0310.2, C50F7.5, eef-1A.1, egl-5, die-1, vab-7, moe-3, F21D5.9, hlh-26, pgp-3, tbx-9, fkh-4, ceh-6, zip-8, tlp-1, mnm-2, pax-3, T22C8.3, myrf-2,
rad-54.L2, pros-1, egl-27, eor-1, ceh-41, cdc-5L, sdz-28, tbx-11, mep-1, swsn-7, unc-130, lin-11, ceh-43, dsl-1, hlh-3, ges-1, tps-2, nhr-69, nhr-68, nhr-67, sup-37, glp-1, hlh-16, F16B12.6, ceh-16,
elt-6, mab-5, attf-4, elt-1, nhr-23, ama-1, cnd-1, gadr-1, dhhc-10

Identifier: WBls:0000357
Parent terms: is a occurrent; is a C. elegans life stage occurring during gastrulation; part of gastrulating embryo Ce
